Organism: Homo sapiens
Source: miEAA, miRBase Seed family mature

microRNAs (2):
hsa-miR-300 hsa-miR-381-3p

microRNA set: AUACAAG
